Organism: Homo sapiens
Source: Harmonizome dataset ENCODE Transcription Factor Targets (part 3 of 4)
Set type: transcription factor
Association: target gene-transcription factor associations by binding of transcription factor near transcription start site of gene
Measurement: transcription factor DNA-binding by ChIP-seq

Genes, continued:
BHLHE40, DHX40, MRPS31, TUBA1B, C10orf88, GTF2IRD2, EZR, S100A11, LINC00111, KIAA0408, CCAR2, AP5S1, PRNP, MADCAM1, MCM7, DKK1, LRRC24, SLC7A5, POLR3C, MOB3B, TLE6, BMPR1B, MTNR1A, TMEM131, RPLP1,
MSMO1, TXNL1, JAK1, CCDC77, HJURP, KLHL2, FOXF2, ADGRF3, H2BC9, PER2, MBIP, MRTO4, OTUD7B, EXOC5, ZNF362, DHPS, PMS2P1, RNF113A, ZNF184, THYN1, NT5DC3, IFIT5, ZNF582, NUP133, EMP3,
UPF3B, ATP12A, ARF5, MIR3671, RPS6KA5, CEACAM22P, CNTD1, ARPC4, RBM5, ZCCHC8, CYBRD1, TVP23B, CD58, SPN, ARHGAP8, PLOD2, RPS8, MORN4, ASPSCR1, USO1, RELL2, SDK2, THSD7A, TAF1B, HEBP2,
LOC100507537, ABCC4, ARSJ, CKAP2, KCNMB4, KREMEN1, TAB3, SPATA12, LAMB2, SMG5, WDR75, CEP162, NABP2, ST7, TARDBP, MBD6, SPNS1, MIR4784, UBE2T, EI24, LOC100506713, CCDC66, EFHC1, CPNE1, IRF6,
MIR4523, POLR2J2, KLRC2, UNC45A, CALHM5, PSMD13, GLDC, SELENOM, DYNC1LI1, COL19A1, RPL36A, ELAC2, INPPL1, SAFB, CD2AP, AASDH, INSIG2, ABCB6, ZDHHC21, OSBPL1A, CYP4V2, SMARCC2, DCLRE1B, NOA1, MRM1,
MAN1A1, RPL4, MPI, PWP1, HSF2BP, OR4K14, GSTP1, BIRC6, JADE2, GDF2, MLEC, COX18, TFAP2A, ADAT2, ATP1A1-AS1, DUSP23, PLSCR3, LRIG3, BTD, UACA, BCL9, SGO2, PACRG, CREG2, ELOVL1,
ABCB9, PBX2, EPHA10, PPY, TRRAP, OGT, MIR4715, FSTL5, SPHK1, PVRIG, BEND4, USP20, ZNF142, LOC100506023, RP2, PPDPF, MORC2, GK, RREB1, NINJ2, ZNF138, E2F2, CNST, BOK, HEY1,
MRPS18A, LOC100287042, PEX5, FAM153CP, GALK2, CTR9, MRPS21, TTC27, NKX2-1, PPIL3, TXLNA, BPTF, HDAC5, GLS2, PTPN18, CEP43, BAG4, LYST, RPL7L1, H2AZ1, SLC38A1, IRF2BP1, B4GALT3, PREPL, MYPOP,
TAX1BP3, AP3B2, CAMSAP1, MBLAC1, NUCKS1, PBLD, CCDC12, H2AC16, STK4, CNIH1, RPL3, MET, NUDT17, CXCL3, PXDN, ZNF223, SNORD48, FXYD6-FXYD2, TGIF2-RAB5IF, HNRNPUL1, ZNF638, DTX4, ANKRD39, MDH1, EFNB2,
FOXJ3, MIR4740, GUSB, IFRD2, ANAPC2, FFAR1, BMP2K, WHAMM, DDX51, UNC5B, SRSF6, GNPAT, TIMM22, NUB1, YIPF6, SIDT2, MRPL50, CDC25C, LINC00467, CCNI, THAP5, RTEL1, STAG3L3, ATP6V1G2, SLC45A4,
DNAL1, CDH2, NIT2, CARS2, TNFSF15, TWIST2, CREBL2, HSD17B11, FAM131A, HYAL2, ST20-MTHFS, HSPB1, AEN, GORAB, ZBTB49, SNAR-A6, VPS37A, FGD3, LOC100288974, SOD2, CKB, PLK4, SRSF12, ZNF200, PHF21A,
DNAJC28, PIP5K1A, PKN2, ERAL1, IRX3, MICAL1, RPL10, ZNF233, DCTN5, SNUPN, FAAH2, APBB2, COPB2, ZC4H2, PURG, ME1, ACTRT2, AP2A1, ACP2, MADD, SLC5A6, ZC3H13, MEMO1, ASB11, CSNK1G1,
ZNF254, PDGFRL, B3GLCT, DIABLO, UST, ZNF155, QKI, NDUFA5, GPR20, CEP135, POLR2J3, SF3B5, SMPD4, TNRC18, CERKL, SLC26A11, DCP1A, MIR4488, FASTKD5, CASP6, GPER1, ANTKMT, SARNP, CACNA2D1, PAFAH1B1,
TEC, NELFB, EPN1, SGCZ, SAV1, LOC100288846, FTSJ1, TNFSF9, XKR6, USP49, ZBTB17, PIGA, SEPTIN7, FYB2, COL9A2, EEF1AKMT3, MTF1, KIAA1328, GLRB, TXLNB, NEIL3, PDE1B, RBM34, GUCY1A2, LIMCH1,
BARHL1, CLK1, OGFOD1, NPFF, CHAF1A, NAA11, ADPRS, EIF4EBP3, AAK1, HINT1, MZT2A, MEN1, TOR4A, MIR4658, RUNX1, CHURC1, ERBB2, GPRC5A, CAMKMT, LY6E, LOC645434, SBF1, SPATA33, NEAT1, GPR108,
DEPDC1B, SLC35F1, ACOX1, SMPD1, TSPYL1, CLU, R3HDM1, NIPBL, LOC100128398, FBXW8, FASTKD4, LOC730668, KLHL28, ZNF48, MTMR6, MIR4521, SLC30A9, AGTPBP1, ARID5B, PRDX1, NDUFA13, ILF2, RAD9B, CPN2, DPP9,
ARPC5L, NUP214, TTC21B, MARVELD1, LOC648691, TRMT2A, STK35, IMPDH2, LIPT2, MTARC1, RPL21, MIR2861, HERPUD1, ZBED5, PTCD3, VAX1, LOC100287010, CENPH, TRIM44, KDM4A, FAABTP, PHF14, RPL28, RASL10A, MBD4,
SEC11A, SPSB1, CREB3, ALKBH3, ADCY4, ARHGAP11A, LINC01816, ZNF33A, NEMF, MIR4522, TMEM72-AS1, ACYP2, MKS1, TMEM39A, RPS12, STUB1, ZFP90, PDF, MYOM2, DEDD, KDM4B, BMAL2, SETD7, STOML2, TOMM40,
KDM1A, CDC27, HES7, TMEM38A, RNF150, OTULINL, NF1, SERPINB8, TMEM177, LOC285629, LOC100507140, SVIP, INSIG1, SNORD1C, FBXO21, IRAK2, MAGI2-AS3, ANKRD9, USP8, AKT2, ZDHHC24, ZBTB43, LRP12, ZNF488, DECR1,
EHD4, ENO1-AS1, TADA2A, DOCK3, MIR17HG, LSM6, ZNF473CR, LOC648987, WDR93, POLR1A, CDKN1B, CARD8, LOC100507557, TIMM50, SLC13A4, GMFB, VTRNA2-1, SPTSSA, ARCN1, L3HYPDH, CWC25, CTIF, CDK12, SLC25A23, EIF2B5,
EVI2B, TFDP1, GNB4, PES1, TSC22D3, LRP11, ZNF385B, GIPR, CD8A, TMEM231, CHCHD2, PDGFC, CLTCL1, CORO2B, DIS3L2, DUSP11, USP24, EIF4H, TMEM181, FRMD3, AATF, PNKD, GSX1, A4GALT, ZNF599,
BABAM1, STARD4, NOP56, KIF18A, NEUROG3, FGF5, SAP30, STAM, FRAT2, OR7A10, IL17RA, RMI1, POLR2M, CGA, COQ5, HOMER1, PTBP3, NBPF15, GNAI2, SYNJ2, ARL6IP6, CPEB4, SMN2, RAB7A, CCDC81,
EDARADD, CWC27, WASF3, C14orf132, PGAP2, H3-3B, MSH6, EIF4B, SUSD6, SLC25A17, C2orf15, AVEN, HECTD2, CHD1L, STEEP1, TIGD5, CHRND, STXBP6, ADAT1, NKAPD1, PDE5A, IRF3, MIR4683, PTBP2, EIF5A2,
RPA2, UBAC2-AS1, KCTD16, SFXN3, APLNR, DAG1, STIL, PALS1, PLXNB1, FLYWCH1, PTDSS1, HYKK, MAX, COPS6, ZC3H3, ZNF37BP, TXNIP, CHEK2, PENK, PFDN5, SLC25A12, ATG10, LOC646903, PGAP4, ZFP14,
POLH, ARHGEF1, S100A4, CDC5L, PGAP1, WWP1, ZFYVE9, AGPAT4, BNIP3, PDCD10, ARID1A, RWDD1, WAPL, PTGFRN, BAMBI, HIBADH, PROSER1, CDC42, ATXN1, HPS6, SUZ12, NDUFV1, SUV39H1, ELP6, HIGD1A,
EDA2R, CUL3, SPOP, RNF157, SACK1B, KDM3A, RPL22, SETDB1, TBC1D14, SMIM10L2A, HADHB, MBOAT4, RPRD1A, AKAP9, TMEM132A, ATP6V0E1, CCBE1, BRD10, PRLR, SNORD49B, ABCF3, PMVK, AMMECR1L, CCN3, TRAM2,
WDR17, MAP4, CC2D1A, ANKRD49, SAMD1, ALG5, SNORA71D, PARD6A, MSTO2P, NCKAP5, VGLL4, FBXO16, ST7L, LOC153684, FEM1C, CES2, RPL37A, GPR162, CT45A6, COMMD6, OR52A5, PGK2, ERC1, PSMD10, HERPUD2,
EEF1D, IFTAP, OLFML2B, CFAP68, ZC2HC1A, RWDD2A, MIR449B, SEPTIN7P9, MIR766, ESR1, MECP2, PLD5, UFL1, ATP6V0E2, TRIM13, MECR, KLF6, NDUFA8, CLDN25, CEBPB, ROBO2, TIMM23, PLAAT3, ZNF140, NSD2,
ZNF430, CHDH, ZEB2-AS1, SLC25A38, ZBTB35, BRMS1, FSTL4, SFI1, DDX39B, BRIX1, DSCR9, KRTAP19-2, ZFP41, MAN2A1, SNORD110, TOR1AIP2, CD59, H3C15, HCFC2, CDHR2, LOC401320, DOCK4, VAT1L, VSNL1, COMMD2,
HSPE1-MOB4, U2SURP, NPAS4, MAML3, ERMAP, PPP1R3B, FTH1, OTUB1, CBX1, CLCN4, ZNF585A, ING4, PSRC1, MYBL1, DVL3, ARHGEF11, NIPA1, LRRC47, SEC31A, SETBP1, MTHFD1L, PIGS, ABCC5, SLC35F2, TTC31,
SPPL3, CUL7, VWA3B, NME1-NME2, AMN1, ERVFRD-1, UQCRFS1, CYP2R1, H1-0, ELMOD2, GDPGP1, MOSMO, EVI5, SNORD76, ARL2, TRAFD1, ZNF443, MIR933, CCNB1, SCAMP3, RPL39, SF3B3, UPF2, FBXW5, TMEM41B,
RPRD1B, POGK, THAP11, CDHR1, CHCHD1, PLK3, TM7SF2, OGA, FKBP10, SEC13, CUTC, ERCC1, MIR3191, MIR648, ULK1, CHLSN, CCDC28A, HSPBAP1, STRADB, RAB9A, PRUNE2, DHX30, ZFP1, KBTBD4, PSMC5,
AZIN1, RBM3, ECI2, SNORA25, MIR3939, HMGA2, CANX, ZNF572, PHF23, WNT2B, TFF1, SNORD12C, PRKD3, ZNF438, SPHK2, FAM138B, LIN52, CHST11, CAMLG, ANXA7, SLITRK1, MIR4766, UPP1, YARS2, APPBP2,
SH2B3, HDAC11, TAOK3, MARCHF4, CYSRT1, ZFR, DAGLA, NSD1, MAP3K12, PP12613, KANSL1L, RPS16, EAPP, RBMXL1, SETD4, POLD4, RNF138P1, RPL14, EMG1, NIBAN3, SYNE2, PARP4, ELL2, WDR87, ATRN,
ZKSCAN3, RAPH1, MBNL1, ADGRL1, METTL25B, BRD1, SNORD27, AP2S1, TMED2, NANOS1, LNPK, CA5B, OR2AT4, ZFP64, LTO1, SKIL, CDKN2B, AIDA, EHD3, CUX1, MARCHF5, ENOSF1, SNORD93, IQCK, STOX2,
NPDC1, PPM1K, ZNF557, EGR1, DDX39A, DNER, CSRP1, SQSTM1, TASOR2, ARFGEF3, THAP2, NRG2, CEP290, RAD54L, RNF121, HSPE1, BEND3, COX4I1, SMIM14, EFNB3, ATP6V1A, ABHD11, ORC1, PTGES3, WDR13,
TMEM18, MEOX1, TUG1, XTBD1, MED23, KIF9, NGF, ACTL7A, MDS2, GTF3C4, MRPL22, RHOT1, PICSAR, HSPA9, RACGAP1, WDFY3, ACBD5, CCND3, THSD1P1, CCDC97, MTPAP, DBX1, CARD19, LRP4, HAPSTR1,
C5orf15, ACBD3, MAF1, KCNK1, JAK2, TUBB3, FZR1, FGFR2, CRBN, SHF, CLIC4, H3C6, SERTAD3, DPF3, FBXO48, MAD2L1, LOC100129518, LRR1, ADGRF4, LRRC1, MSX2, PPOX, MRPL55, ENY2, SNED1,
DHDH, PRMT2, DACH1, SF3A1, SPRY2, TMED5, TMBIM6, CEP250, KLK10, HMGA1, TOPORS, CPOX, FPGT, SLC44A3, POLA2, PRDM10, FH, TDRG1, PPHLN1, POLD1, PNO1, ADAMTS9-AS2, LOC100506083, GCSH, CCDC85B,
SRRM1, TMEM79, EIF2B4, FRG1BP, COL6A4P1, TLX3, SPTBN1, LENG8, XRN1, MIR150, KHDC4, GRWD1, HEATR3, CLCN3, NYAP1, AP2B1, LOC100128239, ORC5, ITPKC, HSPA4L, MON2, OARD1, MGAT5B, FAM219B, DHX15,
ATXN7L3B, LOC285626, RAB2A, LOC440028, PARS2, EEF2K, EEF1G, C1RL, TTC19, TBC1D10B, TMA7, PDP2, RPS4X, FUZ, METTL2A, TBX3, SURF4, AREL1, PCDH19, SNX29, AADAT, TCERG1, MIR4251, UMPS, CCDC59,
CAGE1, CC2D2B, ARHGAP24, H2AC15, SLX1A, RPAP3, ITGA2, FAAP100, ZNF473, LTN1, SP5, LINC00482, KLKP1, ITGA3, TCHP, CAMK1, RPL29, MIR4420, CEP70, C11orf58, C4orf33, RSPO2, TMEM135, NDST2, MSANTD3,
LAMA4, ST8SIA4, PINX1, LDLR, EGFL7, MCAT, TNFSF12, EPB41L5, RCHY1, MPC2, SLC25A36, DNAJC14, MAPRE2, SDHAF2, SNCA, LOC644656, ACVR2B, BHLHE41, TM2D2, SLC12A4, NEMP1, GNAI1, RSF1, FOXA1, CFAP20,
PKP3, BLOC1S5-TXNDC5, TP53, POLR2I, HSPB2-C11orf52, SRSF9, FBXO9, SIL1, PREB, HSDL2, CORO7-PAM16, SDAD1, SMIM12, RAB42, UBE4A, CCNJ, CRTC2, SUMO3, FASN, GALNTL6, NOL11, LOC100289361, PPME1, UTP14A, MARCKSL1,
DLAT, ITGB1BP1, ANP32E, SRGAP1, FAM181B, NEK8, RNF181, CCDC186, GSTZ1, MECOM, GON7, RAD51AP2, ST3GAL2, DEPDC7, FXN, TRAPPC2L, TMX2-CTNND1, ARFGAP3, ANKMY2, MIR4515, TRIR, TMEM120A, GOLPH3L, PCP4L1, C6orf120,
LATS2, HNRNPK, ZNF300, SLC50A1, KLF5, ASH2L, DNAJB9, NRN1, CNOT2, SNORD101, UBXN2A, TBC1D13, PROS1, YAP1, MYL6B, RNF213, SEMA3C, ST6GALNAC5, VWC2L, NIBAN1, LOC286059, EIF5, CDH24, RAD18, FBXO5,
SNCG, SCCPDH, ZBED4, CDC42EP2, CCDC177, ANKRD13B, TSHZ3, BPNT1, TUSC1, IFT80, WDR97, HMGCL, SLC25A15, NSUN3, MIR3687-1, INO80D, ZFAND6, KIAA0319L, ELAVL3, MFSD8, MAPK8, ELL, ENPEP, KLHDC2, LRRIQ3,
RPL13, GPR161, CCDC157, MRPL34, FOXN2, ATXN7L1, PSMD6, MYH10, RCAN3AS, GTF2H2C, RHOD, PON2, IQGAP3, NKIRAS2, ZCCHC18, PVT1, SOS1, FMN1, ZNF175, ILF3, MTMR8, CCDC50, C10orf71, KCNH4, KCNJ8,
CLTC, CNTNAP2, MIR4684, BZW1, CALCOCO1, RALBP1, ANKRD17, SP4, PRELID3B, ITPRIPL2, ALDH3B1, FBN2, CDC14B, PRKRA, DAZAP2, ABCG2, AP5M1, UBE2V1, KRAS, WEE1, GOPC, NSRP1, SH2D5, PCCB, ARL4A,
TPST1, CEPT1, PRSS12, LAMTOR2, CSAD, SLC36A4, DYNLT2, THBS1, SLC29A2, DNAAF4-CCPG1, MIR4441, C10orf67, ZNF10, API5, DCPS, CALCB, IFT57, TOMM70, OGG1, AHCYL1, SFPQ, RPL13AP17, CKMT1A, PAQR3, C2CD4A,
FBXL4, UBR5, ATP5MC3, TMED4, ADIRF, KLHL21, ZNF559, SFT2D1, GON4L, HACE1, ANKRD62P1-PARP4P3, SNAR-A12, CFAP276, CFAP418, CYP1A1, LAPTM4A, TMEM106B, PGPEP1, CD320, NLRP6, KIF27, TEX264, HDHD5-AS1, DYNC2I1, FXYD6,
SRPRA, RAP1GDS1, SHC1, IK, CCDC87, RNF149, LAPTM5, WASL, NOP53, KCNC4, BACH2, KCNC3, UCKL1, ZGRF1, METTL5, MIR4648, RAB21, TPRG1L, LINC00339, IFNGR1, MRPL11, ZDHHC23, IQCN, SLC36A1, LOC100133091,
LINC00486, MEIS2, MRPL49, SLC35D3, POLR2K, HSP90AA1, ATP13A5, GGTA1P, PCNA-AS1, PANK1, SELENON, YTHDC2, AKAP5, PROK2, IQCH, KCNT2, BTG1, ABCA15P, ADRA2C, CALM1, FHOD1, MIR31HG, KCNG3, CSK, BCAR1,
LDAF1, ISOC2, MCOLN3, SNORD68, NAT9, GCC2, SF3B6, MGARP, ZNF391, OGFOD3, CHN2, NUDCD2, CENPP, KIF15, METTL15, SGSM2, LMBR1, PRKAG2, ARMC3, COA5, VDAC1, ANO4, ITPRID2, NME7, MORN1,
CCAR1, EXOSC2, PSAT1, BTN3A1, TXNDC17, PGBD1, CFAP90, RBPJ, APOBEC3H, APOLD1, C6orf141, NICOL1, DERL2, PCDH9, DARS2, SEC22C, MDN1, PPP5C, LRRCC1, FBXO38, NUP205, SKA1, FAM217B, EIF4E2, ST6GALNAC6,
ALDH1B1, AAAS, MIR4453, OSR2, PAFAH1B3, GCLC, PNRC1, LRRC40, ARK2C, SNHG1, MTHFS, MRPL15, BKGD, AQP4, MTERF2, FAS, USP30, PLAGL2, MIR554, DRAM1, MAP7D2, ZCWPW1, MXD1, BDKRB2, MSH2,
RANGRF, IER5, HDAC4, IGF2R, RPL23, MED4, NUF2, GGA1, UPF1, IMP4, SSBP3, MNX1, SNORA81, SRSF1, TMEM187, ZNF559-ZNF177, NEO1, MTPN, CHEK1, TMED9, DYNLT2B, FUBP1, AFG2A, NPTX1, CARHSP1,
FAM185A, KIF26A, RTN4IP1, FIMP1, POLE, ATPSCKMT, ZFP37, LGI4, RNF19A, MATR3, NUFIP2, CAAP1, MYOF, SFTA1P, MIR3660, TIPE1, LOC100507634, ANTXR2, CCND2, FAM151B, PLA2G2A, KCTD10, SLC4A4, BANP, TRAPPC8,
CHP1, LEPR, SNORD83B, MIR4781, ZNF461, SCAI, SNRNP35, RNFT2, KDM4C, MIR3666, GAN, DDX11L2, YIPF2, PARD3, WBP1, KNOP1, RPL19, GPD2, SMPDL3A, PAQR4, VTRNA1-1, PLPP3, DTD2, SLC25A5-AS1, LOC100130264,
BLMH, LINC02716, ARMCX5, IGFBP3, ZNF569, FANCI, DENND6A, RETREG2, TMEM71, SKA3, RNF145, SOX12, BTN2A2, MAFB, NBAS, DCAF12, ADAMTS9, NR1H3, ADIPOR2, SGTB, DNAJA3, TRIM24, FAM138E, VANGL1, RAE1,
PJA2, METTL9, KLHL14, ABCC10, GDF15, NCOA3, EIF4E, TFE3, MFGE8, MGAT4B, EIF2B2, GTSE1-DT, DRG2, ARMC9, C1RL-AS1, ZEB2, TSPAN17, PNMA1, BUB1B, TRAM1, BBS9, PPP2R5D, NT5M, TPBG, POLE3,
LSM5, PPP1R14C, MYNN, PLCB4, HMGB1, ZNF580, LMAN1, EHBP1L1, ARHGAP39, PSMB2, TNFRSF19, LOXL1, PARP16, AGO4, RPL23A, NAP1L1, NEDD8-MDP1, RPL15, DDX3X, REST, MITF, YWHAQ, LZTFL1, IP6K1, DUSP1,
NEDD8, C11orf68, NAPRT, POC1B, ARHGAP31, PPIB, TANGO6, TLCD5, ISG15, CHAC2, IQSEC3, MIR636, XPO7, CDIPT, TMEM260, WDR83OS, POLDIP2, EPM2AIP1, ASCC3, ST6GALNAC2, EARS2, ANP32A, PHF1, MIR4279, RNF207,
MAP1LC3C, HCG18, TESK2, DUSP19, TFAP4, SGK3, SLC37A4, FITM2, ODAD3, UBP1, TIRAP, ELOVL2, LENG1, SULT2B1, ATP5F1B, BCLAF1, OSCP1, SELENOK, MTA2, STX12, AQP10, CCNL2, ALG6, BRI3BP, SLC7A6,
WBP1L, ATP5PO, TNFSF12-TNFSF13, FGFR1, WLS, MIR7-3HG, ARK2N, ZBED6, RBM18, TMEM127, KIF2C, HAX1, SYNPO2, C4orf51, CREB3L2, GCDH, ZFYVE28, MRPS28, MIR4470, CA5BP1, FAM149A, ZNF260, CEP112, ATF7IP, FAM78A,
TBC1D16, MIR3678, TNFRSF1A, NGLY1, H4C1, CRH, CCDC174, INO80B-WBP1, MIR3661, NT5C3A, POLR1G, PSD3, LOC728752, BMS1P1, ICE1, IFT46, LINC00466, FLJ42351, CADPS, TCTN3, U2AF1L4, VMA21, TOP3B, DDX18, KIT,
EFTUD2, CDS1, SLC9B1, MRPL53, UBE2W, SAFB2, HMGN4, MXRA7, MTUS1, GSS, ABHD14B, ROPN1L, DAPK3, CPPED1, LSAMP, ARPC2, NT5C1A, ASB1, TRHDE, ZNF416, TENT5A, SAC3D1, PYCR2, ZNF561, IVNS1ABP,
CCDC71L, ELOA, CIRSR, PRH1-PRR4, LOC100630923, CDKL1, CIDECP1, DCLRE1A, SSBP1, MSL1, PALMD, TMEM191B, CASTOR1, ABCA4, TARBP2, RBM39, FNDC3A, HDAC1, LURAP1L, RPL41, IMMP2L, DDX55, TTC3, TSR1, RAC1,
RPL36AL, SIRT5, CCSER2, FKBP9, XCR1, FAM171B, ATP6V1H, KRTAP10-11, SUMO1P3, ILKAP, WWTR1-AS1, FOSL1, RRN3, ATP6V0A1, TMUB2, FOXN3, UGDH, GPR107, MIR210, TCAIM, FBXO31, KIF23, ACTR8, ZNF542P, SACS,
C1QBP, ADISSP, DYNC2LI1, LZTR1, SFRP5, GDPD1, UBL7, SYPL1, BCAP29, SEC23B, CSRP3, RPL22L1, SNORD103B, LTA4H, STON1-GTF2A1L, VPS28, CFAP107, C1QTNF6, IFT22, TRAPPC4, CA8, SNORA68, COQ8A, TXNDC9, LIF,
KIAA0930, STAG3L1, DSCR4, APLF, CAHM, GALNT6, PCNT, NFATC2, IFI27L1, GNA13, KCNH2, PRPS1, PPP1R15B, TALDO1, ZNF335, YIF1A, C8orf34, FAM24B, TMBIM1, SRSF8, ZNF174, DUSP18, UBE2D4, COX17, REL,
PSPH, GEM, RNF168, WDR54, IFT20, C1orf56, CCNB2, ESRP2, SEC24D, GEMIN2, NUDT3, UBE2S, CCDC122, ATF2, TATDN3, MCUR1, SHLD1, ANKRD13A, KPNB1, EPHA7, CDCA7L, SRL, CCN2, FGF9, POLR2H,
TCN2, C1QA, MOXD2P, H3C1, MLF2, ERP29, CNNM2, SH3PXD2B, TNC, UTP23, DENND1A, SLC38A8, CNKSR3, PPP3CC, WBP2, RPF1, UBE2K, GAB3, WASH5P, CCDC69, TMCC1, RAB38, FCN1, BAGE, ZNF524,
FKBP14, DCP2, ATAD5, CYB5D2, GUCA2A, TBCB, ZFP62, UBXN7, ATM, GRM8, SDR39U1, TENM4, CMC2, PYCR1, PCLAF, EGR2, WDR37, SPEG, NRP1, CLASP2, BCKDHA, AFG3L1P, TSEN54, KRTAP10-6, FMNL3,
CABCOCO1, PRXL2A, BSN, TEX12, MTOR, GORASP1, C2CD5, ABHD18, DENND4A, LHFPL6, TUFT1, KIAA1143, GOLIM4, MIEF1, FAM3C, PLAA, TOMM40L, AVPR1A, CCDC91, TSEN34, LINC02875, RMDN1, COL8A1, MIR548F4, BNIP5,
ABHD10, ARMC6, SNORA7A, TMEM183A, PODXL, CENPK, TINF2, LAS1L, MED11, AKAP12, MIR4733, CLNS1A, B4GALNT3, MIR760, MIR3198-2, NUP153, GOLGA3, TSEN15, NOL4L, FAM13A, LEPROTL1, THAP7-AS1, GREM2, ADIPOR1, ARMC8,
AMER1, PRRC1, CSTF2, LUC7L, CARMIL1, ABRAXAS1, EEF1E1, ZC3H10, SNORD54, ITGB1, RARG, CCT7, RCE1, PHYH, SLC16A6, SCGB1D2, RUMY1, C16orf46, GALNT18, TRIB1, KNTC1, SFN, DNM1, NCBP3, DHRS7,
MIR142, SLC39A6, GATAD1, UXT, GTF2F1, LCA5L, C1orf50, NAA38, DCPH1, DEPDC1, DERA, ZNF446, VSTM2L, MATCAP2, LDAH, POLA1, SOX21, BRMS1L, KANK1, LCN8, FZD5, CARNMT1, SRRM5, CCDC61, SLX1B,
RBBP4, SP110, TOM1L1, AP3S2, CREBZF, YPEL1, ARMH1, VOPP1, HNRNPL, PANK4, APOBEC3C, GBA1LP, THOC6, LINC00471, FDX2, RHBG, CCDC162P, COXFA4, VIRMA, RAD21, LGI3, AP4E1, LMOD1, EMC3, GPR149,
MIR4707, SNRPB2, LYRM9, NT5C2, TLCD4-RWDD3, RNASEK, MDFIC, SLC7A11, COG5, SCAND1, QRICH1, UBE2H, NSMCE4A, NAT10, TPST2, SIVA1, RUSF1, MIR223, CHTOP, MIR4757, RABAC1, NDE1, RIC1, KIAA1191, STAG3L2,
TRMT112, TMEM44, LRP2, GMNC, EIF2D, MAK, ANGPTL5, LOC100128164, MYG1, USP45, RAVER1, ZNF23, MIR4276, COX6C, CCDC8, GOLGA2, SNAP29, IFITM1, SIN3A, RBIS, ANGPT2, TACR1, SNORD58C, EXD2, COPS5,
ABCA5, CRIM1, WDR70, MIR661, SNCAIP, FAM169A, YY1AP1, COPB1, NEXMIF, TSPYL4, TLR6, MPV17L2, TMEM102, HOXA1, LOC646626, TMEM140, MRPL13, H2BC11, ZC3H7A, RABEPK, OPTN, MIR4685, DNASE2, SNORD1B, FLYWCH2,
PLEKHJ1, LINC00235, HS3ST3B1, BAZ1A, EXOC2, PTK7, WASHC5, RSPH6A, NDUFAF2, TMEM238, SP3, GHR, H2AC17, SH2D2A, SMARCA5, COA4, SLC38A6, SMC2, CBFA2T3, MOAP1, PGF, ARHGAP1, ZNF596, EPHB1, EN2,
CECR3, PITHD1, SEZ6L2, CASP7, FANCG, TRPC4, BRAT1, MIR3610, RPL5, TSC2, PCK2, ATAD3B, RBM17, HS3ST1, MIR4485, B3GALNT2, DDX6, SLC46A3, MIR25, UBXN10, GAB2, ZFPL1, CNOT3, CD164, WDR35,
LINC00115, SNTB1, PKIG, KEL, LIN28B, TRMT44, FOXD1, KMT5B, RPL13AP5, PTPN23, HINFP, POMP, MIR4754, MLLT11, MS4A3, BLTP3A, FGF8, LOC440173, ABCC1, MAN1C1, HNRNPLL, SLC5A11, CCDC106, SPG11, SLC38A10,
CDK4, HDAC3, C3orf38, ANKRD18B, ANKRD6, RANBP10, COPS9, LOC339874, BET1, GUSBP11, GTF2H2C_2, PTPN6, LIPT1, SNAI2, RBM25, PTGER2, C8orf76, CTNNB1, ARL6IP1, CYB5R4, EIF1AD, P4HB, FARSB, TADA3, N4BP3,
TMEM14B, EIF2A, PREX1, ERF, MIEF2, NDUFB9, TBP, GRB2, MMP19, POMT2, TANC1, MAT2A, CIB1, ZFYVE27, RNF125, NPR3, NSUN5P2, BBS5, TMEM80, H4C3, TIMM17B, CFL2, NCEH1, ROR2, C16orf95,
AMPD2, GUSBP15, CKS1B, JPX, MFN2, TTC9B, ASCC2, NOAZFP, HNRNPA1P10, TOP2B, CTDNEP1, BRD4, CTNNA1, DNAAF10, NADK, NDUFB7, FOXP4, ZNF616, CLDND2, UQCC5, PMF1, DIS3L, MIR125B2, RRP15, IGBP1,
LOC646862, CCT4, FBXO45, TCAF1, ANXA4, IPO4, HMGB2, OSBPL10, STK16, ANKRD1, BTBD8, LTAP1, PARG, ARHGAP20, FARS2, SNX7, VPS53, VAV3, RPS24, ESCO1, LOC148413, GABRA1, CCDC184, TMEM167B, CAMK2D,
LOC100131496, C1orf220, LOC100288842, BRWD3, KIF5B, RTL8A, GTF3C6, JAM2, H2BC26, SNX8, R3HCC1, PITX1, BCL2L2-PABPN1, NFYB, RRP9, DTNA, KRT3, SCFD1, MICOS10-NBL1, NUS1, SEH1L, ZBTB6, DPY19L4, RPL11, AHI1-DT,
SLC12A2, CRCP, SKIC8, RCAN3, MFSD2B, JOSD1, ABHD3, KNL1, MYO9B, TBL1X, ING1, PPP1R2, HSP90AB1, KLF15, NCBP1, PDCL3, CAPZB, ESPNL, DHFR2, S100A1, PSMB4, TNFAIP8, TIMP1, PLEKHA3, SRF,
DMRTA1, LNP1, TSPAN33, RHOC, MSRA, CCNH, ARL2-SNX15, OR2M7, NCSTN, GNB1L, PRDM1, NOP2, AGTRAP, BMPR2, DYNLRB2, OSBPL9, STK17B, CACNB4, IL17F, BCL2L1, OPRM1, GPHA2, LSM12, THBS3, NDUFS1,
MIR4734, OR1F1, IDH1, DEGS2, DTYMK, NOB1, SURF6, WDR19, SERPINB6, DLK2, ZNF518A, AFMID, MTAP, MTG1, RHBDD3, SNHG29, CYLD, TPP1, H2AC25, MCM4, KANSL3, RDH14, GLIPR2, WNT6, VEGFA,
HLA-E, SNHG5, RPS10-NUDT3, CBL, RBM7, FBXO7, DLX4, LOC155060, DOK1, PCBP1, EEIG2, GPR27, RAB11FIP1, SLK, REPS1, GLUL, CXXC1, KRTAP10-8, ZNF181, TRIP12, GPR37, STMP1, KMT2A, TSR2, ZNF496,
MYLK-AS1, RELCH, PROCA1, H2BC20P, XXYLT1, DRC10, KCNA1, APOO, TMEM154, LOC100289230, HES1, FAM89A, ZCCHC10, MRPS23, BORCS7, MYBPHL, ZNF600, PRR7, RNF217-AS1, HECA, SCNM1, SMCHD1, SLC19A2, ECH1, MKNK1,
MOCOS, ASB8, SPAG5-AS1, FAM221A, C1D, PLTP, IFT140, TCEA1, USP37, CRYM, MPV17, ANK1, CFAP73, RAMP1, ZNF436-AS1, MRPS7, CASP8AP2, CCDC159, MBD1, GATA6, FILIP1, DCP1B, RMRP, ADPGK, NAA35,
BTBD10, ARHGAP18, NPL, LURAP1, NEURL1, OXGR1, ARNT, SLITRK3, CSTF3, ASXL1, SAR1B, CCNE2, MORF4L1, BZW2, EOGT, CORO7, NUDT4B, LEPROT, ZNF205, SIAH1, STK3, MIMS1, HRH4, PLA2G4C, KCNS3,
PARL, KBTBD6, RASL11A, CRABP2, ODAD1, PCF11, FAM8A1, INO80B, ZNF256, BRWD1-AS1, ACSL3, MMAA, ATG3, SOX3, ZNF41, DGCR6, CDR2L, BCDIN3D, LSMEM1, KRTCAP2, CATSPERZ, UQCRH, TET2, KLHL41, PARK7,
LAMP2, RPP25, LLGL2, AMD1, SCAMP4, CCDC82, KAT8, MRPL40, RNF34, HEG1, CDK15, VTI1A, MIR3141, MIR4469, CEP85, PI4KB, ZDHHC17, NDRG2, MOV10, AKAP7, FAM53A, PDSS2, SNX13, GADD45G, NUCB2,
MRPL35, FCHO1, EBF1, MIR3189, IKBKG, ZNF592, GBF1, CCT6B, TLE1, MIR4423, SLC1A1, ARL6, GADD45GIP1, MAPK13, LOC653486, HDAC2, ARL14EP, ASIC4, ERGIC2, KIF3A, MBD3, RNF43, CCDC137, KIFC3, INTS5,
TPP2, SPPL2B, PRR13, RAF1, TMEM123, PRKAA1, HIRA, MIR545, EPG5, KANK2, LSR, CDKAL1, PRR14, CSTF1, NCR3LG1, NRIP1, MANEAL, ZFYVE1, SH3GLB1, STT3A, TMEM268, IL15RA, H3C2, SPMIP10, AP2M1,
ANKRD31, PAAF1, LOC100505715, CUEDC2, ETFA, EVC2, ABCD1, CCDC6, RGS5, RB1CC1, ZNF613, PTPN12, MIR638, PLEKHF1, ZMYM1, DACH2, AGPAT3, COPS7A, FAIM, TEFM, NDUFAF1, TXNDC16, NUTF2, ENAH, FERMT2,
BICDL3P, RPS20, PATL1, FHIT, SAMD13, IFT52, JMJD6, LHX4, IGFBP7, PCSK1, RAB6A, TBC1D20, FYTTD1, GOLGB1, LUZP1, PET117, SYVN1, GGA2, NDUFB10, TM2D3, PBRM1, HNRNPU, SYCE2, TGS1, SYP,
FAM199X, ATP6V0A2, PTDSS2, LOC643542, DOP1A, SORCS1, PPIH, SHC4, CSKMT, TRMT5, ADCK2, INMT, SYS1-DBNDD2, TM4SF19, JUNB, MTFR2, PI4K2A, TRIM7, RFC1, SELL, TTLL12, PIP5K1C, LOC100130950, TBX18, OXNAD1,
IFT38, PEX14, KRIT1, ISYNA1, FDPS, SLC22A17, NDUFAB1, KLHL42, CETN4P, ZNF180, TBC1D8B, NR2F2, SMAP1, AGBL5, TLCD1, FBXO46, ADAMTSL4, PHF5A, MTX2, ZNF426, DDX52, SERINC1, ARL5B, SARAF, WDTC1,
H3C10, DHRS12, MAGED2, PDE12, TBCD, USP44, SLC25A6, SNORD50A, COL21A1, THNSL1, CEP72, TRAPPC6B, SLC39A9, EIF4E1B, SCNN1A, SEC24A, SUPT5H, MAGIX, MRAS, NUDT8, CCNC, PLSCR1, FGD2, STOML1, RAB32,
SLC25A10, TP53TG1, UBAP2, RWDD3, PC, DHX9, IGFL2, HGS, POLR3B, VMP1, CTH, SNX9, BARD1, ZNF22-AS1, PAX1, PRDM5, MRPS17, DEGS1, TCEAL1, FARP1, PCDHGB1, ASPH, KCNMB3, RER1, LCOR,
ATF1, YPEL4, FRA10AC1, NOXA1, ODAD4, ZBED3, CRISPLD1, MYH9, FBL, CFAP45, OR51B5, INO80, DDX41, ANAPC15, COQ6, TRIM8, TMEM258, SCN9A, NUDT5, MPHOSPH10, CSDE1, SLC18B1, SMARCA2, PHOSPHO2, KIF2A,
RASSF4, EMC1, SNORD22, PPP1R12B, QRSL1, CLN5, ATP1B3, ZBTB1, SMYD5, OXLD1, SVBP, UFSP2, RPL34, HDDC3, RALB, MRPL18, MIR4281, UQCC2, SHC2, MSX1, CHMP1A, LINC00200, TLE2, PLA2G12A, ID3

Gene list: TRIM28
tripartite motif containing 28. The protein encoded by this gene mediates transcriptional control by interaction with the Kruppel-associated box repression domain found in many transcription factors. The protein localizes to the nucleus and is thought to associate with specific chromatin regions. The protein is a member of the tripartite motif family. This tripartite motif includes three zinc-binding domains, a RING, a B-box type 1 and a B-box type 2, and a coiled-coil region. [provided by RefSeq, Jul 2008] (NCBI Entrez Gene Database, 10155)
Link: http://www.ncbi.nlm.nih.gov/gene/10155
